Organism: Homo sapiens
Source: Harmonizome dataset GO Cellular Component Annotations 2023
Set type: cellular component
Association: gene-cellular component associations from curated gene annotations
Measurement: association by literature curation

Genes (11):
HLA-A, ST3GAL1, YIPF6, YIPF2, TMEM59, YIPF1, HID1, SLC10A7, GOSR1, B3GALT6, MAN2A1

Gene list: Golgi medial cisterna
The middle Golgi cisterna (or cisternae). (Gene Ontology, GO_0005797)
Link: http://amigo.geneontology.org/amigo/term/GO:0005797
